GO term: wing disc proximal/distal pattern formation
Species: Drosophila melanogaster
Database: Gene Ontology annotations
Description: The establishment, maintenance and elaboration of the proximal/distal axis of the wing disc, a precursor to the adult wing.
Identifier: GO:0007473
Parent terms: is a proximal/distal pattern formation, imaginal disc; is a wing disc pattern formation
Aspect: biological process
Evidence codes: IMP mutant phenotype; TAS traceable author statement

Genes annotated directly (3):
- tsh (teashirt): involved in, IMP PMID:11429289
- vg (vestigial): involved in, IMP PMID:16950871
- hh (hedgehog): involved in, TAS PMID:12717815
